decreased cellular coenzyme Q10 level
Schizosaccharomyces pombe, PomBase single-locus phenotype annotations

A cell phenotype observed in the vegetative growth phase of the life cycle in which the amount of coenzyme Q10 measured in the cell is lower than normal.

Identifier: FYPO:0006978
Synonyms: decreased cellular coenzyme Q10 level during vegetative growth; decreased cellular ubiquinone 10 level; decreased cellular UQ10 level; reduced cellular coenzyme Q10 level
Parent terms: is a decreased level of substance in cell during vegetative growth
Child terms with annotated genes: coenzyme Q10 absent from cell (9)

Genes whose perturbation gives this phenotype (45):
- byr1 (MAP kinase kinase Byr1): byr1delta (deletion, Substance quantification) PMID:31030285
- pck1 (protein kinase C (PKC)-like Pck1): pck1delta (deletion, Substance quantification) PMID:31030285
- vps15 (serine/threonine protein kinase Vps15): vps15delta (deletion, Substance quantification) PMID:31030285
- mpa1 (protein Mpa1): mpa1delta (deletion, Substance quantification) PMID:37156397
- pka1 (cAMP-dependent protein kinase catalytic subunit Pka1): pka1delta (deletion, Substance quantification) PMID:31030285
- qcr9 (ubiquinol--cytochrome-c reductase subunit 9): qcr9delta (deletion, Substance quantification) PMID:37156397
- cdr1 (serine/threonine protein kinase (NIM1 family) Cdr1/Nim1): cdr1delta (deletion, Substance quantification) PMID:31030285
- sck2 (serine/threonine protein kinase S6K family Sck2): sck2delta (deletion, Substance quantification) PMID:31030285
- cmk2 (MAPK-activated protein kinase Cmk2): cmk2delta (deletion, Substance quantification) PMID:31030285
- ppm1 (leucine carboxyl methyltransferase Ppm1): ppm1delta (deletion, Substance quantification) PMID:37156397
- rad3 (ATR checkpoint kinase Rad3): rad3delta (deletion, Substance quantification) PMID:31030285
- ppr6 (PPR-repeat protein ppr6): ppr6delta (deletion, Substance quantification) PMID:37156397
- ksp1 (serine/threonine protein kinase Ksp1): ksp1delta (deletion, Substance quantification) PMID:31030285
- ppk1 (serine/threonine protein kinase Ppk1): ppk1delta (deletion, Substance quantification) PMID:31030285
- atp12 (F1-ATPase chaperone Atp12): atp12delta (deletion, Substance quantification) PMID:37156397
- por1 (voltage-dependent anion channel protein): por1delta (deletion, Substance quantification) PMID:37156397
- ppk31 (serine/threonine protein kinase Ppk31): ppk31delta (deletion, Substance quantification) PMID:31030285
- cdk11 (Cdk11-cyclinL compex kinase subunit Cdk11): cdk11delta (deletion, Substance quantification) PMID:31030285
- csk1 (cyclin-dependent kinase-activating kinase Csk1): csk1delta (deletion, Substance quantification) PMID:31030285
- ppk22 (serine/threonine protein kinase Ppk22): ppk22delta (deletion, Substance quantification) PMID:31030285
- cki3 (serine/threonine protein kinase (CK1 family) Cki3): cki3delta (deletion, Substance quantification) PMID:31030285
- mph1 (dual-specificity protein kinase Mph1): mph1delta (deletion, Substance quantification) PMID:31030285
- ppk26 (PAN complex subunit Ppk26): pan302delta (deletion, Substance quantification) PMID:31030285
- mak1 (phosphorelay sensor kinase Mak1): mak1delta (deletion, Substance quantification) PMID:31030285
- cgs1 (cAMP-dependent protein kinase regulatory subunit Cgs1): cgs1delta (deletion, Substance quantification) PMID:31030285
- cek1 (serine/threonine protein kinase Cek1): cek1delta (deletion, Substance quantification) PMID:31030285
- sty1 (mitogen-activated protein kinase Sty1): sty1delta (deletion, Substance quantification) PMID:31030285
- cki2 (serine/threonine protein kinase (CK1 family) Cki2): cki2delta (deletion, Substance quantification) PMID:31030285
- pck2 (protein kinase C Pck2): pck2delta (deletion, Substance quantification) PMID:31030285
- pom2 (DYRK family protein kinase Pom2): pom2delta (deletion, Substance quantification) PMID:31030285
- lsk1 (P-TEFb-associated cyclin-dependent protein kinase Lsk1): lsk1delta (deletion, Substance quantification) PMID:31030285
- ppk33 (serine/threonine protein kinase Ppk33): ppk33delta (deletion, Substance quantification) PMID:31030285
- ppk16 (serine/threonine protein kinase Ppk16): ppk16delta (deletion, Substance quantification) PMID:31030285
- ppk30 (Ark1/Prk1 family protein kinase Ppk30): ppk30delta (deletion, Substance quantification) PMID:31030285
- cox5 (cytochrome c oxidase subunit V): cox5delta (deletion, Substance quantification) PMID:37156397
- byr2 (MAP kinase kinase kinase Byr2): byr2delta (deletion, Substance quantification) PMID:31030285
- ppk32 (serine/threonine protein kinase Ppk32): ppk32delta (deletion, Substance quantification) PMID:31030285
- mde3 (serine/threonine protein kinase Mde3): mde3delta (deletion, Substance quantification) PMID:31030285
- wis4 (MAP kinase kinase kinase Wis4): wis4delta (deletion, Substance quantification) PMID:31030285
- idp1 (isocitrate dehydrogenase Idp1): idp1delta (deletion, Substance quantification) PMID:42024429
- hhp1 (serine/threonine protein kinase (CK1 family) Hhp1): hhp1delta (deletion, Substance quantification) PMID:31030285
- win1 (MAP kinase kinase kinase Win1): win1delta (deletion, Substance quantification) PMID:31030285
- pit1 (serine/threonine protein kinase Pit1): pit1delta (deletion, Substance quantification) PMID:31030285
- cbp6 (respiratory chain complex assembly protein Cbp6): cbp6delta (deletion, Substance quantification) PMID:37156397
- pos5 (NADH kinase Pos5): pos5 (partial_amino_acid_deletion, Not assayed or wild type, Substance quantification) PMID:41926382; pos5delta (deletion, Substance quantification) PMID:41926382; pos5delta (deletion, Substance quantification) PMID:42024429; 1 more

Further genes annotated to more specific terms (9):
coq4, dlp1, coq6, ppt1, coq7, coq3, dps1, coq8, coq5
